cytoplasmic translation
Homo sapiens, Harmonizome dataset GO Biological Process Annotations 2023

The chemical reactions and pathways resulting in the formation of a protein in the cytoplasm. This is a ribosome-mediated process in which the information in messenger RNA (mRNA) is used to specify the sequence of amino acids in the protein. (Gene Ontology, GO_0002181)

Link: http://amigo.geneontology.org/amigo/term/GO_0002181
Set type: biological process
Association: gene-biological process associations from curated gene annotations
Measurement: association by literature curation

Genes (94):
- DRG1 (developmentally regulated GTP binding protein 1)
- DRG2 (developmentally regulated GTP binding protein 2)
- EIF2B3 (eukaryotic translation initiation factor 2B subunit gamma)
- EIF3I (eukaryotic translation initiation factor 3 subunit I)
- EIF3M (eukaryotic translation initiation factor 3 subunit M)
- EIF4A1 (eukaryotic translation initiation factor 4A1)
- EIF4A2 (eukaryotic translation initiation factor 4A2)
- ETF1 (eukaryotic translation termination factor 1)
- FAU (FAU ubiquitin like and ribosomal protein S30 fusion)
- FTSJ1 (FtsJ RNA 2'-O-methyltransferase 1)
- MRPS12 (mitochondrial ribosomal protein S12)
- RACK1 (receptor for activated C kinase 1)
- RPL10 (ribosomal protein L10)
- RPL10A (ribosomal protein L10a)
- RPL11 (ribosomal protein L11)
- RPL12 (ribosomal protein L12)
- RPL13 (ribosomal protein L13)
- RPL13A (ribosomal protein L13a)
- RPL14 (ribosomal protein L14)
- RPL15 (ribosomal protein L15)
- RPL17 (ribosomal protein L17)
- RPL18 (ribosomal protein L18)
- RPL18A (ribosomal protein L18a)
- RPL19 (ribosomal protein L19)
- RPL21 (ribosomal protein L21)
- RPL22 (ribosomal protein L22)
- RPL22L1 (ribosomal protein L22 like 1)
- RPL23A (ribosomal protein L23a)
- RPL24 (ribosomal protein L24)
- RPL26 (ribosomal protein L26)
- RPL26L1 (ribosomal protein L26 like 1)
- RPL27 (ribosomal protein L27)
- RPL27A (ribosomal protein L27a)
- RPL28 (ribosomal protein L28)
- RPL29 (ribosomal protein L29)
- RPL3 (ribosomal protein L3)
- RPL30 (ribosomal protein L30)
- RPL31 (ribosomal protein L31)
- RPL32 (ribosomal protein L32)
- RPL34 (ribosomal protein L34)
- RPL35 (ribosomal protein L35)
- RPL35A (ribosomal protein L35a)
- RPL36 (ribosomal protein L36)
- RPL36AL (ribosomal protein L36a like)
- RPL37 (ribosomal protein L37)
- RPL37A (ribosomal protein L37a)
- RPL38 (ribosomal protein L38)
- RPL39 (ribosomal protein L39)
- RPL4 (ribosomal protein L4)
- RPL41 (ribosomal protein L41)
- RPL5 (ribosomal protein L5)
- RPL6 (ribosomal protein L6)
- RPL7 (ribosomal protein L7)
- RPL7A (ribosomal protein L7a)
- RPL8 (ribosomal protein L8)
- RPL9 (ribosomal protein L9)
- RPLP0 (ribosomal protein lateral stalk subunit P0)
- RPLP0P6 (ribosomal protein lateral stalk subunit P0 pseudogene 6)
- RPLP1 (ribosomal protein lateral stalk subunit P1)
- RPLP2 (ribosomal protein lateral stalk subunit P2)
- RPS10 (ribosomal protein S10)
- RPS11 (ribosomal protein S11)
- RPS13 (ribosomal protein S13)
- RPS14 (ribosomal protein S14)
- RPS15 (ribosomal protein S15)
- RPS15A (ribosomal protein S15a)
- RPS16 (ribosomal protein S16)
- RPS17 (ribosomal protein S17)
- RPS18 (ribosomal protein S18)
- RPS19 (ribosomal protein S19)
- RPS2 (ribosomal protein S2)
- RPS20 (ribosomal protein S20)
- RPS21 (ribosomal protein S21)
- RPS23 (ribosomal protein S23)
- RPS24 (ribosomal protein S24)
- RPS25 (ribosomal protein S25)
- RPS26 (ribosomal protein S26)
- RPS27 (ribosomal protein S27)
- RPS27A (ribosomal protein S27a)
- RPS28 (ribosomal protein S28)
- RPS29 (ribosomal protein S29)
- RPS3 (ribosomal protein S3)
- RPS3A (ribosomal protein S3A)
- RPS4X (ribosomal protein S4 X-linked)
- RPS5 (ribosomal protein S5)
- RPS6 (ribosomal protein S6)
- RPS7 (ribosomal protein S7)
- RPS8 (ribosomal protein S8)
- RPS9 (ribosomal protein S9)
- RPSA (ribosomal protein SA)
- RWDD1 (RWD domain containing 1)
- SARS1 (seryl-tRNA synthetase 1)
- UBA52 (ubiquitin A-52 residue ribosomal protein fusion product 1)
- ZC3H15 (zinc finger CCCH-type containing 15)
